Gene-disease associations from all sources, text mining included, DisGeNET
Organism: Homo sapiens
Each line gives the genes, then the name.

CARS2 -> COMBINED OXIDATIVE PHOSPHORYLATION DEFICIENCY 27
SLC25A26 -> COMBINED OXIDATIVE PHOSPHORYLATION DEFICIENCY 28
TXN2 -> COMBINED OXIDATIVE PHOSPHORYLATION DEFICIENCY 29
TRMT10C -> COMBINED OXIDATIVE PHOSPHORYLATION DEFICIENCY 30
MIPEP -> COMBINED OXIDATIVE PHOSPHORYLATION DEFICIENCY 31
MRPS34, EME2 -> COMBINED OXIDATIVE PHOSPHORYLATION DEFICIENCY 32
C1QBP -> COMBINED OXIDATIVE PHOSPHORYLATION DEFICIENCY 33
MRPS7 -> COMBINED OXIDATIVE PHOSPHORYLATION DEFICIENCY 34
TRIT1 -> COMBINED OXIDATIVE PHOSPHORYLATION DEFICIENCY 35
MRPS2 -> COMBINED OXIDATIVE PHOSPHORYLATION DEFICIENCY 36
AIFM1 -> COMBINED OXIDATIVE PHOSPHORYLATION DEFICIENCY 6
C12orf65, CDK2AP1 -> COMBINED OXIDATIVE PHOSPHORYLATION DEFICIENCY 7
AARS2, TMEM151B -> COMBINED OXIDATIVE PHOSPHORYLATION DEFICIENCY 8
MRPL3 -> COMBINED OXIDATIVE PHOSPHORYLATION DEFICIENCY 9
C3 -> COMPLEMENT COMPONENT 3 DEFICIENCY, AUTOSOMAL RECESSIVE
SERPING1 -> COMPLEMENT COMPONENT 4, PARTIAL DEFICIENCY OF, DUE TO DYSFUNCTIONAL C1 INHIBITOR
C8A -> COMPLEMENT COMPONENT 8 DEFICIENCY, TYPE I
C8B, ATP7B, SERPINA1 -> COMPLEMENT COMPONENT 8 DEFICIENCY, TYPE II
CFB, CYP21A2 -> COMPLEMENT FACTOR B DEFICIENCY
CD55, ANTXR2, CD59 -> COMPLEMENT HYPERACTIVATION, ANGIOPATHIC THROMBOSIS, AND PROTEIN-LOSING ENTEROPATHY
GUCA1A, KCNV2, GUCA2A -> CONE DYSTROPHY 3 (disorder)
PDE6C -> CONE DYSTROPHY 4 (disorder)
OPN1LW, OPN1MW -> CONE DYSTROPHY 5, X-LINKED
RPGR, ARAF, CD48, MAOA -> CONE DYSTROPHY, X-LINKED, 1
GUCY2D -> CONE-ROD DYSTROPHY 1 (disorder)
SEMA4A -> CONE-ROD DYSTROPHY 10
PROM1 -> CONE-ROD DYSTROPHY 12 (disorder)
CDHR1 -> CONE-ROD DYSTROPHY 15
C8orf37, C8orf37-AS1 -> CONE-ROD DYSTROPHY 16
RAB28 -> CONE-ROD DYSTROPHY 18
TTLL5 -> CONE-ROD DYSTROPHY 19
POC1B -> CONE-ROD DYSTROPHY 20
ABCA4, CACNA1F, ADAM9 -> CONE-ROD DYSTROPHY 3 (disorder)
ADAM9 -> CONE-ROD DYSTROPHY 9
CEP78 -> CONE-ROD DYSTROPHY AND HEARING LOSS
AIPL1 -> CONE-ROD DYSTROPHY, AIPL1-RELATED (disorder)
RPGR -> CONE-ROD DYSTROPHY, X-LINKED, 1
CACNA1F -> CONE-ROD DYSTROPHY, X-LINKED, 3
PBX1 -> CONGENITAL ANOMALIES OF KIDNEY AND URINARY TRACT SYNDROME WITH OR WITHOUT HEARING LOSS, ABNORMAL EARS, OR DEVELOPMENTAL DELAY
SLC33A1 -> CONGENITAL CATARACTS, HEARING LOSS, AND NEURODEGENERATION
